GO term: carnitine O-palmitoyltransferase activity
Species: Homo sapiens
Database: Gene Ontology annotations
Description: Catalysis of the reaction: palmitoyl-CoA + L-carnitine = CoA + L-palmitoylcarnitine.
Identifier: GO:0004095
Parent terms: is a carnitine O-acyltransferase activity; is a O-palmitoyltransferase activity
Aspect: molecular function
Evidence codes: EXP inferred from experiment; IBA biological aspect of ancestor; IDA direct assay; IEA electronic annotation; IMP mutant phenotype; ISS sequence or structural similarity; NAS non-traceable author statement; TAS traceable author statement

Genes annotated directly (3):
- CPT1A (carnitine palmitoyltransferase 1A): enables, IDA PMID:11350182; EXP PMID:14517221; IMP PMID:14517221; EXP PMID:16651524; 5 more
- CPT1B (carnitine palmitoyltransferase 1B): enables, TAS PMID:10408760; EXP PMID:9344464; IMP PMID:9344464; IEA; 2 more
- CPT2 (carnitine palmitoyltransferase 2): enables, NAS PMID:1988962; IDA PMID:20538056; EXP PMID:24780397; IEA; 1 more

Shown not to apply (1):
- CPT1C (carnitine palmitoyltransferase 1C): enables, ISS
